Set: MP:0001402 hypoactivity
Species: Mus musculus
Database: Enrichr library MGI Mammalian Phenotype 2017
Set type: genes associated with a phenotype

Genes (353):
Sstr1, Gpt2, Mysm1, Rgs7, Ndufs4, Bsx, Slc7a10, Mag, App, Sigmar1, Gdf15, Slurp1, Zfp106, Agpat2, Crybg1, Trip11, Gk, Zfhx3, C12ORF10, Sh3gl2, Igf2bp1, Camk4, Sv2c, Cops4, Fto,
Pink1, Plcb2, Foxj1, Mtm1, Epdr1, Drd2, Prss12, Sod1, Otc, Sez6l, Mbp, Gtf2b, Rtn4r, Cpeb3, Ubr1, Serpina6, Trim37, Tnf, Bex1, Palb2, Hcn2, Mc3r, Oprm1, Prnp, G0s2,
Ube2d3, Lmod2, Mmut, Cyp27b1, Ndfip2, Drd3, Pmp22, Galp, Cep19, Bahcc1, C2ORF82, Clpp, Tcf7l2, Gpr37, Cth, Ank3, Ptpra, Selenon, Slc18a2, Rpe65, Cacna1g, Gatm, Gjc2, Adora2a, Hmox1,
Sele, Maoa, Pdlim5, Bckdk, Eif2ak3, Slitrk1, Arid4a, Ift88, Foxo6, Chn1, Grin3b, Lrfn4, Afap1l2, Idua, Grk5, Qki, Ddit3, Foxo3, Lpar1, Ciz1, Alk, Id4, Gprc5b, Vipr2, Gnas,
Vps35, Sirt1, Smap1, Spr, Hgsnat, Sparc, Vegfa, Agtr2, Akap11, Gstm5, Tsg101, Fbxo9, Ids, Drd4, Esr2, Grm1, Hip1, Col1a1, Il1r1, Rbpjl, Scnn1a, Vps13a, Npc1, Cer1, Chrna7,
Npy1r, Ap1s2, Dbp, Plcb4, Gtf2ird1, Parp8, Cnr1, Ccar2, Magel2, Cdkl5, Kif13a, Aspa, Rnf25, Pts, Ppp1cc, Cyp7a1, Plp1, Gria2, Atm, Slc6a4, INS, Pura, Slitrk6, Gbx1, Reln,
Pex2, Rcan2, Zscan10, Apod, Zic2, Grid2, Krt16, Rad18, Crebbp, Foxb1, Ncoa3, Socs7, Acta1, Als2, Bdnf, Tk2, Foxp2, Prex2, Itpkb, Gaa, Enah, Ggt1, Slc6a1, Ndufs1, Ddc,
Ntf3, Slc7a8, Dnajc5, Dixdc1, Gabbr1, Srgap3, Selenom, Nedd4l, Adipor1, Pipox, Atp13a2, Glb1, Cisd2, Bok, Atxn7, Atg4c, Npy2r, Faah, Id2, Fam20c, Lepr, Slc6a8, Cyb561, Xirp2, Grtp1,
Cntnap1, Gars1, Gcgr, Drd1, Lox, Wwtr1, Pzp2, Sez6, Hprt1, Smn1, Cd81, Ireb2, Htr2c, Samd4, Fads1, Kif1a, Chrne, Eml1, Grin2d, Vdr, Sod2, Klhdc2, Mcm2, Pdyn, Kiss1r,
Smpdl3b, Cplx2, Slc1a1, Psap, Slc29a1, Grin1, Cacnb4, Selp, Nbea, Htt, Slc27a4, Ppp2r5c, Vipr1, Lep, Fgf21, Acot13, Bbs1, Chst3, Gcnt2, Rnf10, Snap25, Hexb, Cacna1a, Fech, Cav1,
Cdo1, Mkks, Unc119, Sgcg, Selenop, Npy, Lmf1, Casp6, Synpo, Shank3, Kcnb2, Ino80, Hydin, Atxn1, Pitx3, Atp7a, Prdm12, Neurog2, Negr1, D630045J12Rik, Ube3a, Hif1an, Kl, Olfm2, Rnd3,
Egr2, Ehmt1, Scn8a, Baz1a, GULOP, Bcs1l, Opa3, L1cam, Stau1, Ppargc1b, Psip1, Dlx5, Esyt3, Zdhhc13, Chd4, Tnfrsf1b, a, Nos3, Decr1, Cavin1, Cd5l, Terc, Pde10a, Sorbs2, Stard10,
Tal2, Lrrtm1, Aqp1, Rln3, Cyp11a1, Rxfp2, Ugt8a, Ghsr, Nat8l, Atp6v1c1, Errfi1, Pomc, Chst8, Lyz1, Arl6ip5, Agl, Maged1, Sstr2, Vezt, Dock3, Ptger1, Cpap, Mmp14, Zeb1, Wfs1,
Elk3, Scube3, Nr4a2, Cacna1c, Prox1, Dnase1l2, Sema3f, Cmpk2, Lrp5, Park7, Ptpn2, Lmna, Slc6a2, Prokr2, Cyfip1, Atp6v1d, Mecp2, Cpe, C14ORF166, Hcrt, Zfp451, Shank1, Adcy5, Dhcr7, Tgm1,
Dlg4, Zic1, Dll1
